GO0043027 cysteine type endopeptidase inhibitor activity involved in apoptotic process
Homo sapiens, miEAA, miRWalk GO mature

microRNAs (50):
hsa-miR-181a-5p, hsa-miR-34a-5p, hsa-miR-93-5p, hsa-miR-15b-5p, hsa-miR-21-5p, hsa-miR-10a-5p, hsa-miR-17-5p, hsa-miR-153-3p, hsa-miR-125b-5p, hsa-miR-192-5p, hsa-miR-186-5p, hsa-miR-124-3p, hsa-let-7e-5p, hsa-miR-320a-3p, hsa-miR-425-5p, hsa-miR-26b-5p, hsa-miR-101-3p, hsa-miR-15a-5p, hsa-miR-203a-3p, hsa-miR-1301-3p, hsa-miR-744-5p, hsa-miR-93-3p, hsa-miR-484, hsa-miR-16-5p, hsa-miR-383-5p,
hsa-miR-24-3p, hsa-miR-34a-3p, hsa-miR-7-5p, hsa-miR-125a-5p, hsa-miR-542-3p, hsa-miR-429, hsa-let-7b-5p, hsa-miR-1296-5p, hsa-miR-149-5p, hsa-miR-29a-3p, hsa-miR-96-5p, hsa-miR-503-5p, hsa-miR-106a-5p, hsa-miR-335-5p, hsa-miR-181b-5p, hsa-miR-375-3p, hsa-miR-708-5p, hsa-miR-215-5p, hsa-miR-200c-3p, hsa-miR-98-5p, hsa-miR-200b-3p, hsa-miR-1226-3p, hsa-miR-30c-5p, hsa-miR-193b-3p, hsa-miR-92a-3p
